Organism: Drosophila melanogaster
Source: FlyBase phenotype annotations (phenotypic class, or the anatomical structure affected)

Genes whose perturbation gives this phenotype (1):
- Egfr (Epidermal growth factor receptor): Egfr<f7> PMID:28306127; Egfr<top-CA> PMID:28306127

Phenotype: posterior dorsal histoblast nest abdominal 3
Bilaterally-paired histoblast nest found in the epidermis of abdominal segment 3. This nest is found in a posterior dorsal position and contains approximately 6 cells.
Identifier: FBbt:00001812
Parent terms: is a posterior dorsal histoblast nest abdominal; part of larval abdominal segment 3
